microRNA set: GJB7
Species: Homo sapiens
Database: miEAA, miRTarBase mature

microRNAs (38):
- hsa-miR-7111-3p
- hsa-miR-6892-3p
- hsa-miR-140-3p
- hsa-miR-7159-5p
- hsa-miR-6867-5p
- hsa-miR-4262
- hsa-miR-505-3p
- hsa-miR-125a-5p
- hsa-miR-615-5p
- hsa-miR-1266-3p
- hsa-miR-4326
- hsa-miR-6738-5p
- hsa-miR-1914-3p
- hsa-miR-653-5p
- hsa-miR-642a-5p
- hsa-miR-6780a-3p
- hsa-miR-4755-5p
- hsa-miR-421
- hsa-miR-1267
- hsa-miR-125b-5p
- hsa-miR-4272
- hsa-miR-181b-5p
- hsa-miR-6845-3p
- hsa-miR-4446-5p
- hsa-miR-181a-5p
- hsa-miR-181d-5p
- hsa-miR-548c-3p
- hsa-miR-4319
- hsa-miR-670-5p
- hsa-miR-181c-5p
- hsa-miR-7152-5p
- hsa-miR-4732-3p
- hsa-miR-5194
- hsa-miR-2276-5p
- hsa-miR-6823-5p
- hsa-miR-5006-3p
- hsa-miR-345-3p
- hsa-miR-6881-3p
